Organism: Homo sapiens
Source: DIANA-TarBase v9

Targets supported by HITS-CLIP (44):
AFF4, AKAP12, APC, ASAP1, ATAD2B, ATP1A1, BOD1L1, CADM2, CEP68, COPS2, DDR1, DDX3Y, DDX5, DLG5, DPYSL2, DTL, HERC1, HSF2, HYKK, LRRC8B, MAPRE1, MBD5, MT-ATP6, NCOA2, NISCH,
NR1D2, NR2F1, PREX2, RALGPS2, RBM12, RNF139, SATB1, SLC8A1, SPTBN1, ST3GAL1, TGFBR1, TMEM267, TNKS2, TNPO1, TRO, TTC28, TUG1, USP6NL, WAC

microRNA: hsa-miR-122b-5p
